Factor: mab-5 (Homeobox protein mab-5)
Organism: Caenorhabditis elegans
Source: ChIP-Atlas target genes
Method: ChIP-seq peaks within 1 kb of the transcription start site, averaged over public experiments; at most 1,000 genes are listed

Genes ranked by mean peak score (1000):
tasp-1, rnf-113, K01G5.10, rpl-3, frm-5.2, rps-20, ekl-4, rpl-12, lin-54, ZK1248.17, H41C03.3, hel-1, C26D10.4, rpl-15, K11H12.8, K11H12.1, set-16, drr-2, iff-2, F54C9.14, ska-3, rps-12, rpl-18A, cyc-2.1, Y17G9B.5,
rpl-35, eelo-2, tra-3, dld-1, nspg-9, cdc-48.1, hsp-60, Y22D7AL.10, mog-4, rps-3A, ifet-1, sec-61.G, F32D8.7, F32D8.13, igcm-4, cox-5A, eel-1, C26H9A.3, tag-340, nhl-2, C55C3.8, T27A8.7, mig-5, cct-1, malt-1,
ceh-38, puf-9, atat-2, thum-1, cct-8, Y55F3AR.2, ins-39, rpl-11.2, Y80D4G.2, egg-5, set-21, rpl-7A, spcs-3, rps-28, Y41D4B.4, K12H4.5, K12H4.3, rps-19, hsr-9, eif-3.C, W09C5.12, Y57G11C.8, clec-9, serp-1.1, tub-2,
Y71G12A.5, Y25C1A.8, cnk-1, imb-3, fbxb-58, cup-14, ndub-8, T23G4.2, T23G4.127, plrg-1, cmtr-1, vig-1, sco-1, C01F1.6, gpap-1, scpr-1, ceh-13, trf-2, mcrs-1, atp-1, hsp-3, C15H9.5, Y62E10A.3, sms-2, arr-1,
Y43F8B.2, rsp-6, C33H5.13, supr-1, dnj-28, C34C12.8, lin-9, rps-24, F17E5.2, srh-17, ins-13, ttc-7, ddp-1, rpl-22, ify-1, wip-1, larp-1, hmgs-1, F25B4.4, tim-1, Y75B8A.23, trap-2, ile-2, epg-7, F39E9.14,
rfc-4, eef-1A.1, algn-10, rsp-2, rsp-1, mek-5, C37A2.8, ubql-1, rpn-3, pdi-3, ntl-2.1, hsp-110, fust-1, K08F11.1, ppm-1.A, ntl-11, cbp-1, nhr-47, dnj-19, tre-1, dad-1, ndk-1, cert-1, ztf-7, nra-2,
lin-53, gmps-1, cap-2, F58D5.5, abcf-2, T27E9.2, top-2, npp-3, ZC506.1, spc-1, hst-2, atf-6, eef-2, clsp-1, pqn-51, K11D12.14, egl-30, C53H9.4, swsn-3, hex-3, fbxb-85, tmie-1, rps-15A, polh-1, rml-4,
vha-8, C17H12.2, let-70, klc-1, atg-7, mrck-1, Y18D10A.4, bet-2, egas-1, C27C12.4, C27C12.1, F07H5.13, tos-1, hsp-90, C47E8.4, C47E8.11, trap-3, sec-61.B, wapl-1, htz-1, W02D3.4, W02D3.13, fbxl-2, Y39B6A.43, Y105C5A.1272,
Y105C5A.1268, F44E7.4, imp-2, enpl-1, sti-1, epn-1, wwp-1, fbxa-90, efl-1, rme-4, mrpl-28, vps-39, his-37, C50F4.6, eef-1G, ctf-4, klp-6, spat-3, glit-1, dnj-14, cox-6B, nduc-2, Y71H2AM.20, unc-85, zfp-3,
sri-5, rsr-1, T13C5.6, C14F11.7, lam-1, W03F8.4, rps-16, mut-15, fib-1, rps-15, F36A2.9, hat-1, M03C11.3, rpl-37A, bop-1, sqd-1, pdhk-2, otub-2, mdt-19, apb-1, mab-5, sec-15, C28G1.2, M02F4.2, nrde-2,
atad-3, Y87G2A.18, Y87G2A.1, tlp-1, seip-1, set-26, tsr-2, hrpu-2, crt-1, clu-1, prp-40, C04A11.5, wrt-5, pcn-1, Y59A8B.24, rbc-2, nlp-4, eef-1A.2, ndua-8, Y54F10AM.15, F59C6.18, R06C1.4, hsp-12.3, F38E11.9, vps-32.1,
icd-1, C56C10.7, rpl-41.2, rpl-41.1, gnrr-1, zipt-11, rpa-4, F02C12.3, mrps-7, Y57G11C.3, prp-19, emb-1, bag-1, K10D2.5, srh-76, cpt-2, C08F8.9, rps-4, Y43B11AR.3, F08G2.5, mtm-3, pkhm-2, icd-2, drap-1, tba-1,
cox-5B, unc-108, C06A1.6, rpb-11, W01G7.4, C18B2.4, uggt-1, hrpk-1, pfd-1, F01G4.6, dnj-9, unc-115, tba-2, mif-4, ipla-6, C47B2.2, zip-2, mrpl-47, prp-8, bath-42, set-4, czw-1, F20D12.12, unc-16, ZK1098.12,
agt-2, F09E5.3, jtr-1, Y77E11A.7, lgg-2, T26A8.4, pdtf-1, K08D8.6, K08D8.1, C06A6.2, sucl-1, gst-27, gst-26, pcaf-1, fdx-2, F48A11.4, nol-10, mak-2, cec-5, sre-47, vha-12, rab-18, par-2, kbp-4, B0284.3,
mec-6, attf-2, F09G2.2, F13H8.2, Y57G11C.22, Y105C5A.1, K12H4.6, dpy-23, B0205.9, T28B8.1, spas-1, sec-16A.2, sto-4, aakg-5, mans-3, let-526, kin-29, npp-8, sym-4, eef-1B.1, aco-2, scpl-3, gfi-3, M163.8, M163.11,
gcy-33, cpr-9, B0511.11, wve-1, pdi-6, F36A2.7, Y39E4B.6, nbet-1, Y59E9AL.36, F44E5.4, wshc-2, rps-10, fbxa-75, tmem-39, pash-1, tomm-20, lin-59, rps-17, lin-17, miz-1, taf-12, vps-25, haf-3, F57A10.2, mrps-28,
rsp-4, pqn-21, ndx-6, cye-1, C03B1.10, T02E1.2, lsm-6, smr-1, smu-1, W05H12.4, F28C10.3, C01A2.1, swp-1, rpl-23, cdk-7, pir-2, syf-2, K04G7.1, algn-5, Y45G5AM.9, unc-76, nhl-3, cdc-6, acin-1, sas-4,
F10E9.11, F10E9.10, epg-9, epc-1, Y111B2A.12, F46H5.2, Y105E8A.14, rpl-6, fau-1, rpl-39, eat-16, C26F1.3, enee-1, mdt-26, ift-43, fut-3, snr-4, T24B8.3, F02E9.5, maa-1, eif-3.B, C18D11.3, vps-60, moc-2, chd-7,
F41E6.15, sor-3, ubq-2, rab-7, mex-1, frg-1, ZK1010.2, W03C9.5, dhhc-3, R11.4, nhr-48, rbr-2, rpl-28, mrpl-49, zfyv-19, ergi-3, lin-7, Y54G11A.9, Y54G11A.17, elof-1, madd-3, cebp-1, C36E6.2, C14A11.9, snu-23,
mrps-21, jmjd-1.2, F29B9.11, hrpa-1, sop-2, rbd-1, ahsa-1, T23F6.3, C01G10.7, tag-65, ccz-1, pafo-1, zip-4, sec-24.1, nol-58, srpa-68, srh-16, rpl-38, clc-23, rps-23, dpm-3, Y94H6A.3, phm-2, ubxn-3, rbm-25,
W04D2.4, T28H10.1, tmem-107, rps-26, nhr-142, intk-1, F44E7.9, lgg-1, usp-4, ZC443.3, ZC443.2, eor-2, asb-2, lmn-1, ran-5, R12C12.6, brc-1, acs-19, rsl-24D1, mes-2, atx-2, ecps-1, lin-28, rpn-9, dnj-13,
T06D8.9, F54D5.9, rps-21, natc-1, dnj-22, cept-2, F13C5.2, W06H8.6, mrpl-45, Y119D3B.12, hlh-11, cnnm-2, cct-7, T10B5.4, R04E5.9, bcc-1, H14E04.2, rpl-36A, nuo-1, dnsn-1, F53C11.5, C24H12.4, C09H10.4, Y39G8B.2, rpb-3,
pas-4, hmg-1.2, F09E5.8, sec-3, H05C05.2, F48C1.3, ruvb-2, T22D1.18, zwl-1, dot-1.1, ash-2, Y73F8A.26, nosr-1, ppm-2, myrf-2, mekk-3, C09B7.2, spe-15, rab-19, Y62E10A.23, Y62E10A.20, pqn-70, oga-1, hint-3, vps-22,
C27F2.9, Y54G11A.2, rab-5, nmat-2, F26F2.7, eif-3.E, B0511.17, rpa-2, rpl-14, nhr-1, nduf-2.2, dlc-1, acr-12, pole-3, rbm-39, mig-38, atg-3, meic-1, F40F11.3, C03A3.2, trm-2A, F39D8.3, F33G12.6, Y53C12A.6, snrp-40.1,
npp-18, F08G12.3, grk-1, F37C4.6, F19C6.2, tbc-14, ears-2, uncp-18, din-1, T10B5.3, C43G2.3, micu-1, Y67H2A.2, hpr-17, F32A11.1, spk-1, rheb-1, nurf-1, kbp-3, B0464.9, mfsd-13.1, imb-1, haf-9, plag-15, M05B5.3,
R07E4.5, R07E4.3, R05D7.2, tceb-3, gskl-1, pinn-1, dnbp-1, sdha-1, praf-3, nap-1, thoc-7, rpl-29, B0513.4, klp-13, Y54G2A.26, unc-14, ugt-50, lin-36, gei-4, cgh-1, C07H6.9, lin-46, R186.8, R186.3, nhr-49,
F54F2.6, nfya-1, lsd-1, srbc-3, rps-13, nfx-1, mai-2, egl-27, B0546.4, rpsa-1, rbg-3, lon-3, Y41D4A.6, Y41D4A.4, C49A9.10, B0393.8, xbp-1, slrp-1, mvk-1, atp-3, F27C1.2, pes-5, mif-3, F13G3.10, ubc-6,
aka-1, hsp-1, clec-196, srt-28, mboa-7, git-1, F59A6.11, C24B9.3, txdc-9, popl-1, pabp-2, mrps-17, marc-3, F09C8.2, vps-72, C17E4.11, col-181, ent-2, W04C9.6, W04C9.2, C04A2.15, chmp-7, T26G10.1, dnj-11, F38A5.2,
smg-8, dbt-1, clec-102, gmeb-1, syd-2, F21C10.10, ima-2, mgrn-1, acs-2, ZC13.1, srv-21, rpl-23A.2, lin-13, C34B7.1, unc-40, npp-7, fipr-17, Y48A6B.3, fkh-7, tag-294, Y46E12BL.2, K05C4.7, nos-3, casc-3, Y57G11C.5,
Y53C12B.1, wbp-4, F56G4.6, pab-2, eas-1, spcs-2, mrg-1, atp-2, C34E10.12, C34E10.10, pcrg-1, E04F6.6, xnd-1, pcyt-2.1, madf-11, lin-66, wdr-37, nol-56, tns-1, Y71G12B.35, set-25, myrf-1, pde-12, ekl-5, str-176,
nbs-1, pdl-1, K11D2.4, K02A6.3, sir-2.2, rpl-5, col-38, ndab-2, Y39G10AR.11, cmk-1, Y71A12B.12, szy-20, mfsd-10, F10D7.3, C18E9.5, unc-37, taf-3, mrpl-15, swsn-7, trpp-9, F33H2.8, F33H2.3, srz-32, rpl-34, ppm-1.H,
lig-4, akap-17A, clk-2, C07H6.2, C04C11.25, act-4, swsn-6, perm-3, ift-81, ags-3, F57G12.1, F22D6.9, F22D6.8, pqn-87, T27A3.8, ife-3, B0348.10, F55A11.6, lin-49, mtm-5, Y34B4A.7, R02D5.9, R02D5.4, C46C2.2, cwn-1,
unc-58, unc-69, unc-50, sas-7, ostf-4, lit-1, par-5, nucb-1, M117.3, met-1, hrg-1, C43E11.12, spi-1, nasp-2, C50B6.3, npr-23, twf-2, rnst-2, npp-20, hxk-3, metl-1, kvs-3, coh-1, ngat-1, atg-9,
pry-1, mdf-2, nduv-3, snt-2, rps-29, ints-8, K10C3.4, rpt-2, aps-1, pqn-59, rfp-1, R05D3.8, hyls-1, hpo-9, daf-14, wee-1.3, Y53C12A.11, D1086.8, rpn-11, cdk-5, K07D4.2, gpr-158, C14H10.2, klp-18, gex-3,
cogc-2, rpl-13, rab-14, nipi-3, daf-31, K07H8.2, nucl-1, ucr-1, ddx-15, rcat-1, C18B12.4, rbm-7, his-24, ccar-1, T07F10.3, phip-1, cids-2, twk-43, rps-27, picd-1, mdt-27, idhb-1, gldi-8, ftt-2, F19B10.1,
cyn-3, nra-3, aak-2, Y57G11C.1130, simr-1, C06A5.3, vps-37, unc-112, tyr-5, crh-1, C33A12.4, C33A12.3, tdo-2, kle-2, C29E4.12, C28H8.2, C15C6.3, srw-145, T28C6.8, mig-13, W01D2.3, ubxn-2, nola-3, F16B12.6, try-3,
scc-1, rpn-5, mev-1, ced-9, best-9, T07C4.12, rpl-35A, farl-11, ska-1, Y106G6H.16, rps-9, lsm-1, ufd-2, lmd-3, jhdm-1, rpl-21, C14B9.10, rbm-12, Y106G6D.5, ZK829.7, rpl-4, B0041.8, ipla-3, F28H6.7, egl-3,
Y73B6BL.29, gtbp-1, K08F4.3, his-68, his-67, alg-5, maph-1.1, gpb-1, ztf-17, syx-5, lin-23, F55A11.1, usp-39, rde-4, nep-18, cox-14, Y70G10A.4, sld-2, pqn-15, larp-5, prel-3, fzr-1, T10E9.8, T10E9.2, rps-25,
ddx-17, aip-1, F40F4.7, Y97E10AR.1, spat-2, mecr-2, Y48G10A.2, VW02B12L.2, T20B3.1, his-66, his-65, his-58, his-57, his-47, aha-1, ZK1321.4, C25A1.15, srr-10, mpk-2, lnkn-1, lec-3, clic-1, famh-136, mbk-1, C24H11.2,
C24H11.1, hrpf-1, gpc-2, rfl-1, his-62, his-61, col-8, iglr-1, elb-1, Y41C4A.9, Y41C4A.11, rgs-6, nhr-255, Y71H2B.8, rocf-1, pqn-71, wdr-46, vbh-1, mrpl-17, rpt-4, nfyc-1, acbp-8, mcm-3AP, mrpl-55, tag-123
